Loh collecting duct stalks, Kidney
Mus musculus, singleCellBase

Papers: Molecular detection of maturation stages in the developing kidney
Tissue: Kidney

Markers, PMID 33197428 (1):
Aqp2
